microRNA set: positive regulation of endoplasmic reticulum tubular network organization
Species: Homo sapiens
Database: miEAA, miRPathDB GO Biological process mature

microRNAs (1):
hsa-miR-34a-5p
